Set: positive regulation of immunoglobulin production
Species: Homo sapiens
Database: Harmonizome dataset GO Biological Process Annotations
Description: Any process that activates or increases the frequency, rate, or extent of immunoglobulin production. (Gene Ontology, GO_0002639)
Link: http://amigo.geneontology.org/amigo/term/GO:0002639
Set type: biological process
Association: gene-biological process associations from curated gene annotations
Measurement: association by literature curation

Genes (30):
- CD28 (CD28 molecule)
- CD37 (CD37 molecule)
- CD40 (CD40 molecule)
- CLCF1 (cardiotrophin like cytokine factor 1)
- EXOSC3 (exosome component 3)
- HLA-E (major histocompatibility complex, class I, E)
- HPX (hemopexin)
- IFNG (interferon gamma)
- IL13 (interleukin 13)
- IL13RA1 (interleukin 13 receptor subunit alpha 1)
- IL2 (interleukin 2)
- IL33 (interleukin 33)
- IL4 (interleukin 4)
- IL5 (interleukin 5)
- IL6 (interleukin 6)
- MZB1 (marginal zone B and B1 cell specific protein)
- NSD2 (nuclear receptor binding SET domain protein 2)
- PAXIP1 (PAX interacting protein 1)
- RBP4 (retinol binding protein 4)
- SASH3 (SAM and SH3 domain containing 3)
- STAT6 (signal transducer and activator of transcription 6)
- STX4 (syntaxin 4)
- TBX21 (T-box transcription factor 21)
- TGFB1 (transforming growth factor beta 1)
- TNFRSF4 (TNF receptor superfamily member 4)
- TNFSF13 (TNF superfamily member 13)
- TNFSF4 (TNF superfamily member 4)
- VAMP3 (vesicle associated membrane protein 3)
- XBP1 (X-box binding protein 1)
- XCL1 (X-C motif chemokine ligand 1)
